Gene list: regulation of organelle assembly (GO:1902115)
Species: Caenorhabditis elegans
Database: WormEnrichr library GO Biological Process AutoRIF
Set type: genes linked to the term through PubMed papers that mention both

Genes (62):
pptr-1 cgh-1 unc-97 unc-11 cul-4 cls-2 spn-4 oma-1 wago-4 gld-2 swsn-2.2 glh-1 let-711 daf-16 nra-2 lin-41 sir-2.4 fbf-1 cdc-6 fzy-1 pgl-1 sma-6 meg-1 lig-4 cdk-1
cki-1 lgg-1 spe-44 atx-2 glr-1 sao-1 igdb-2 syg-1 syg-2 syd-1 cdt-1 deps-1 daf-4 dyf-11 dyf-19 unc-54 oma-2 sas-1 unc-15 mel-28 lmn-1 syd-2 nab-1 rde-4 ain-1
unc-52 unc-10 ham-3 arf-6 elks-1 nra-4 hsf-1 drh-3 myo-3 mbk-2 mei-1 ego-1
